microRNA set: CWC15
Species: Homo sapiens
Database: miEAA, NPInter precursor

microRNAs (4):
- hsa-mir-411
- hsa-mir-194-2
- hsa-mir-421
- hsa-mir-222
